# acetyl-CoA hydrolase activity (GO:0003986)

Organism: Homo sapiens
Source: miEAA, GO Annotations indirect mature

microRNAs (125):
hsa-let-7a-5p, hsa-let-7b-5p, hsa-let-7c-5p, hsa-let-7d-5p, hsa-let-7e-5p, hsa-let-7f-5p, hsa-let-7g-5p, hsa-let-7i-5p, hsa-miR-106a-5p, hsa-miR-106b-5p, hsa-miR-122-5p, hsa-miR-1247-3p, hsa-miR-1289, hsa-miR-1295b-3p, hsa-miR-136-5p, hsa-miR-143-3p, hsa-miR-143-5p, hsa-miR-150-5p, hsa-miR-16-5p, hsa-miR-17-5p, hsa-miR-181a-5p, hsa-miR-186-3p, hsa-miR-186-5p, hsa-miR-193b-3p, hsa-miR-20a-5p,
hsa-miR-20b-5p, hsa-miR-215-3p, hsa-miR-302a-3p, hsa-miR-302b-3p, hsa-miR-302c-3p, hsa-miR-302d-3p, hsa-miR-302e, hsa-miR-3120-5p, hsa-miR-3135b, hsa-miR-3155a, hsa-miR-3155b, hsa-miR-3198, hsa-miR-335-5p, hsa-miR-338-3p, hsa-miR-342-3p, hsa-miR-3622b-5p, hsa-miR-3652, hsa-miR-3664-5p, hsa-miR-372-3p, hsa-miR-373-3p, hsa-miR-377-3p, hsa-miR-377-5p, hsa-miR-3927-3p, hsa-miR-3934-5p, hsa-miR-421,
hsa-miR-4294, hsa-miR-4309, hsa-miR-4430, hsa-miR-4451, hsa-miR-4454, hsa-miR-4458, hsa-miR-4500, hsa-miR-4524b-3p, hsa-miR-4530, hsa-miR-4534, hsa-miR-455-3p, hsa-miR-4707-3p, hsa-miR-4708-5p, hsa-miR-4716-5p, hsa-miR-4731-5p, hsa-miR-4743-3p, hsa-miR-4770, hsa-miR-4781-3p, hsa-miR-484, hsa-miR-500b-3p, hsa-miR-504-3p, hsa-miR-5089-5p, hsa-miR-512-3p, hsa-miR-515-5p, hsa-miR-519d-3p,
hsa-miR-519e-5p, hsa-miR-520a-3p, hsa-miR-520b-3p, hsa-miR-520c-3p, hsa-miR-520d-3p, hsa-miR-520e-3p, hsa-miR-520g-3p, hsa-miR-520h, hsa-miR-526b-3p, hsa-miR-548ac, hsa-miR-548as-3p, hsa-miR-548bb-3p, hsa-miR-548d-3p, hsa-miR-548h-3p, hsa-miR-548u, hsa-miR-548z, hsa-miR-552-3p, hsa-miR-5586-5p, hsa-miR-5587-5p, hsa-miR-5589-5p, hsa-miR-5693, hsa-miR-5694, hsa-miR-5698, hsa-miR-6086, hsa-miR-6088,
hsa-miR-619-5p, hsa-miR-629-3p, hsa-miR-6499-3p, hsa-miR-6504-3p, hsa-miR-6506-5p, hsa-miR-6514-5p, hsa-miR-6516-5p, hsa-miR-6771-3p, hsa-miR-6773-3p, hsa-miR-6778-3p, hsa-miR-6793-3p, hsa-miR-6799-5p, hsa-miR-6801-5p, hsa-miR-6807-5p, hsa-miR-6823-5p, hsa-miR-6831-5p, hsa-miR-6879-3p, hsa-miR-6888-3p, hsa-miR-7151-3p, hsa-miR-7161-5p, hsa-miR-8055, hsa-miR-8082, hsa-miR-8485, hsa-miR-93-5p, hsa-miR-98-5p
